left lung rudiment lobar bronchus epithelium
Mus musculus, Alliance of Genome Resources curated wild-type expression

Identifier: EMAPA:17390
Parent terms: is a left lung rudiment epithelium; is a lobar bronchus epithelium; part of left lung rudiment lobar bronchus
Aspect: anatomical structure

Genes expressed here (3):
- Adamts15 (ADAM metallopeptidase with thrombospondin type 1 motif 15): (TS19, immunohistochemistry) PMID:24220035
- Trim37 (tripartite motif-containing 37): (TS19, RNA in situ) PMID:11578880
- Col18a1 (collagen, type XVIII, alpha 1): (TS19, RNA in situ) PMID:11290296
